Organism: Schizosaccharomyces pombe
Source: Gene Ontology annotations
Aspect: molecular function
Evidence codes: IDA direct assay

Genes annotated directly (3):
- aps1 (diadenosine 5',5'''-p1,p6-hexaphosphate hydrolase Aps1): enables, IDA PMID:38940614
- siw14 (inositol pyrophosphatase Siw14): enables, IDA PMID:37772819
- asp1 (inositol hexakisphosphate kinase/inositol pyrophosphate synthase): enables, IDA PMID:26422458; IDA PMID:27697865; IDA PMID:35536002

GO term: inositol-1,5-bisdiphosphate-2,3,4,6-tetrakisphosphate 1-diphosphatase activity
Catalysis of the reaction: 1,5-bisdiphospho-1D-myo-inositol 2,3,4,6-tetrakisphosphate + H2O = 5-diphospho-1D-myo-inositol 1,2,3,4,6-pentakisphosphate + phosphate + H+.
Identifier: GO:0052846
Synonyms: inositol 1,5-bisdiphosphate 2,3,4,6-tetrakisphosphate 1-diphosphatase activity; inositol 1,5-bispyrophosphate 2,3,4,6-tetrakisphosphate 1-pyrophosphatase activity
Parent terms: is a inositol bisdiphosphate tetrakisphosphate diphosphatase activity
